Organism: Bos taurus
Source: Gene Ontology annotations
Aspect: biological process
Evidence codes: IEA electronic annotation

Genes annotated directly (2):
- EPHA7 (EPH receptor A7): involved in, IEA
- PTPRS (protein tyrosine phosphatase receptor type S): involved in, IEA

GO term: negative regulation of collateral sprouting
Any process that stops, prevents, or reduces the frequency, rate or extent of collateral sprouting.
Identifier: GO:0048671
Synonyms: down regulation of collateral sprouting; down-regulation of collateral sprouting; downregulation of collateral sprouting
Parent terms: is a negative regulation of cell growth; is a negative regulation of developmental growth; is a regulation of collateral sprouting; is a negative regulation of axonogenesis
Regulates: negatively regulates collateral sprouting
